GO term: regulation of hippocampal neuron apoptotic process
Species: Macaca mulatta
Database: Gene Ontology annotations
Description: Any process that modulates the occurrence or rate of cell death by apoptotic process in hippocampal neurons.
Identifier: GO:0110089
Parent terms: is a regulation of neuron apoptotic process
Regulates: regulates hippocampal neuron apoptotic process
Child terms with annotated genes: negative regulation of hippocampal neuron apoptotic process (1)
Aspect: biological process
Evidence codes: IEA electronic annotation

Genes annotated directly (1):
- TREM2 (triggering receptor expressed on myeloid cells 2): involved in, IEA

Further genes annotated to more specific terms (1):
- CX3CL1 (C-X3-C motif chemokine ligand 1)
